Organism: Homo sapiens
Source: Harmonizome dataset TISSUES Text-mining Tissue Protein Expression Evidence Scores
Set type: tissue
Association: protein-tissue associations from automated text-mining of biomedical literature
Measurement: association by text-mining

Genes (196):
CALCA TAC1 TRPV1 NPS NGF POU4F1 P2RX3 TRPA1 HTR1F TRPM8 NPY RAMP1 KCTD16 BDNF NTF3 MAGEE2 MBD1 GAL VIP KCNK18 TACR1 NTF4 CALCRL ATF3 FOS
POU4F2 GDNF PAX3 CACNA1A IARS1 PVALB TRPV4 SCN11A P2RX2 MEGF8 TRPV2 TRPV3 NGFR SCN10A RNASEL ASIC3 SST TH ADCYAP1 HTR1B SNAP25 ANK1 NRP2 GABRA6 SEMA3A
CHAT USO1 HCN1 F2RL1 ROBO2 EYA2 CALB1 HCN2 NRP1 KCNA4 HTR1D DNAJC28 P2RX1 KNG1 IFT122 NRTN NTRK1 KCNJ10 SEMA3F CALB2 SLC17A7 NXN KCNK13 KCNK4 FAT1
HIVEP3 DECR1 KCTD12 SEMA7A PRKCSH ASIC2 RUNX3 ALB CNR1 IGLL5 GYPC CCK EFNA2 ONECUT2 TGIF2 DBH HOXA2 GFAP PLAAT5 IFNA1 AIF1 AEN EYA4 EPHA3 ISL1
CHRNA4 SCUBE1 PTP4A2 GFRA1 DEFA4 HSPB8 HS3ST1 HTR3A RBFOX3 HVCN1 EFNA4 IRX4 OPRM1 KCNA1 PDE8A PENK GAP43 LMLN PLXNA3 CNGA4 PRSS12 TACR2 SP3 EPHA8 GNAZ
DLAT PSAP DUSP6 GLB1 CEMP1 EDNRA PRNP EIF2AK3 CAMKV SLC17A6 PLCB3 CUX2 PDE11A JUN ACKR1 HIPK2 CXCL10 ACHE POU4F3 TAC4 NEUROG1 PNOC CD151 HRH3 EIF2AK1
HCN4 CPSF4 BMP4 GLRA2 MAP2K6 FOXRED1 PLXNA4 HRH1 HCN3 CXCL9 HMOX2 GABBR1 P2RX4 SCN9A SPAG11A PITX1 PTPRG ST6GALNAC1 MIR10A RUNX1 GRIK1 CHAD CASP3 CNGA2 IL1B
CNGA3 PDE9A MAN2B1 GAD2 SPAG11B PFAS MAPK3 NAV1 KCNK10 SNAP23 ESRRG SCG2 RCOR1 SCN3A GJD2 FGFR4 RET ELAVL3 EFNA3 NPY2R IAPP

Gene list: trigeminal ganglion
A ganglion on the sensory root of the fifth cranial nerve, situated in a cleft within the dura mater (trigeminal cave) on the anterior surface of the petrous portion of the temporal bone, and giving off the ophthalmic and maxillary and part of the mandibular nerve; it contains the cells of origin of most of the sensory fibers of the trigeminal nerve. (BRENDA Tissue and Enzyme Source Ontology, BTO_0001231)
